hormone catabolic process
Sus scrofa, Gene Ontology annotations

The chemical reactions and pathways resulting in the breakdown of any hormone, naturally occurring substances secreted by specialized cells that affects the metabolism or behavior of other cells possessing functional receptors for the hormone.

Identifier: GO:0042447
Synonyms: hormone breakdown; hormone catabolism; hormone degradation
Parent terms: is a catabolic process; is a hormone metabolic process
Child terms with annotated genes: androgen catabolic process (2); estrogen catabolic process (1); calcitonin catabolic process (1); thyroid hormone catabolic process (3)
Aspect: biological process
Evidence codes: IBA biological aspect of ancestor; IEA electronic annotation; ISS sequence or structural similarity

Genes annotated directly (5):
- MME (membrane metalloendopeptidase): involved in, ISS
- ACE (angiotensin I converting enzyme): involved in, ISS; IEA
- LOC100513961 (carboxypeptidase A5): involved in, IEA
- IDE (insulin degrading enzyme): involved in, IBA
- ECE1 (endothelin converting enzyme 1): involved in, IEA

Further genes annotated to more specific terms (6):
DIO1, DIO2, DIO3, HSD17B11, SPP1, SULT1E1
